# ZHX1 (zinc fingers and homeoboxes 1)

Organism: Homo sapiens
Source: ChEA3 tissue library, urinary
Content: genes co-expressed with the factor in samples of this tissue

Co-expressed genes (300):
RB1CC1, DPP8, ARFGEF1, CPNE3, PHF20L1, ATP7A, NRG4, FAR1, SNX13, ARHGAP5, PKN2, UBR5, SLK, KRIT1, UBE4A, HIGD1AP6, FBXL3, KTN1, OXR1, HECTD1, PAPOLA, VCPIP1, CCDC186, SAMD12, NCOA2,
AP1G1, ZNF252P, GS1-165B14.2, TRAPPC8, PCMTD1, TMEM168, LNPEP, USP15, DOP1A, USP47, NUFIP2, SKAP2, RP11-326L17.1, ATAD2B, ZNF800, MKLN1, RALGAPA1, TRAPPC6B, OMG, EEA1, MON2, SCAF11, RP1-37M3.8, PIBF1, ITCH,
TRPM7, UBN2, HMGB1P14, VPS36, RP11-55K22.2, ARL4AP1, ZNF117, ERV3-1, AC002543.2, RELCH, HCFC2, ZFYVE16, PBRM1, RP11-474L11.5, LATS1, ERBIN, PIGA, SBNO1, OTUD6B, DICER1, LNX2, CLINT1, ARHGEF12, PUM2, NIPBL,
DDX18P5, MCC, NIPAL2, UBE2W, TRIP11, IDE, NCKAP1, EDEM3, CLDN20, APC, BIRC6, CAST, GAPVD1, ZFP62, ZNF654, RP11-22C11.1, RP11-629O1.3, RP11-473O4.1, THOC2, TMEM117, CILK1, MYCBP2, VPS54, SMG1, SOS1,
RBM41, PPARGC1B, CRIPTOP5, FAM20B, LMBRD2, GPR22, SCYL2, DENND4A, MAP3K2, ABRA, BRWD3, RP11-5N19.3, NHLRC2, CHD9, DDX6, POLR3B, DNAJC13, LUC7L2, UBR3, SHOC2, ATR, SUDS3, NF1, ZNF655, IKZF2,
DNAJC3, CACUL1, SOS2, RP11-30L15.4, AKAP11, LARP4, OGT, AKAP10, AFG1L, RP11-351O1.4, RP4-814D15.1, BCLAF1, MGA, GTF2I, MCM9, MED23, CROT, AP004289.1, PAN3, NPEPPS, ARAP2, KARS1P1, CTD-2623N2.3, RP5-1049G16.4, FAM76B,
CDK13, TASOR, DDX3X, KRR1, MFN1, FSBP, PSME4, PURA, RUFY2, UBR2, ATG2B, WASL, USF3, YTHDC2, PDS5A, NCOR1, KMT2C, KB-1562D12.3, EFR3A, ZFC3H1, USP34, FAM135A, ANKRD17, KIF16B, RP11-420A21.1,
RBAK, LRRTM2, RWDD4P1, TAF2, RP11-74D7.1, RP1-315G1.1, AFF4, TNKS2, NMD3, VWA8, SRP72P2, MINDY2, UBR1, RBM26, RP1-179N16.3, TENT2, GALNT1, ZNF207, SENP6, DMXL1, RNF111, RALGAPB, DIS3, DIPK2A, KRR1P1,
PCF11, SESTD1, RC3H1, IKZF5, U2SURP, CEP350, COG3, ARID1B, SMC5, HS6ST3, PRP4K, RP11-22B10.3, AMELY, ZFX, RC3H2, UFL1, WAPL, SLC35D1, MTDH, PPM1A, ARHGAP32, MSH3, PLCB1, RABGAP1L, LIN7C,
VPS13B, BMP3, ZNF484, BBX, RP11-420K10.1, RP11-16E23.4, RBM39, STRN3, ZBTB11, EVI5, PLEKHF2, SPICE1, RIMBP3C, GATA3, PSMD10P1, CAB39L, PRKAA1, TUBBP9, RP11-631M21.7, CTDSPL2, CD200R1L, CLCN3, CTD-2024I7.1, CHUK, TAS2R13,
RIOK3, CNOT6, ZNF644, RP11-278C7.1, RP11-995C19.2, NBN, FBXO3, VIRMA, RIOX2, MPP7, BRAF, ZNF75BP, HELZ, TAX1BP1, MAGI3, CRYBG3, ERGIC2, TRIP12, SP1, AGR2, ERCC6, MSX2, GKN1, BCAS1, ZYG11B,
KLHL28, KAT2B, NDUFS5P1, FERP1, RP3-382I10.7, ARID2, ZNF280C, JMY, MAP3K5, ZNF680, RAD50, STRN, CTD-2062A1.2, RBL2, RP11-477E3.2, PPP6R3, ERI2, ZNF107, TAS2R30, NCOA3, RP1-95L4.2, RYKP1, ZDHHC21, FOXQ1, ZNF708
